meloxicam CTD 00002644
Homo sapiens, Enrichr library DSigDB

Set type: genes related to a drug: targets, kinase assay hits, perturbation signatures and literature links
Resource: http://tanlab.ucdenver.edu/DSigDB/DSigDBv1.0/

Genes (13):
- CASP3 (caspase 3)
- PCNA (proliferating cell nuclear antigen)
- GCLC (glutamate-cysteine ligase catalytic subunit)
- ABCB1 (ATP binding cassette subfamily B member 1)
- PTGS2 (prostaglandin-endoperoxide synthase 2)
- NFE2L2 (NFE2 like bZIP transcription factor 2)
- AHR (aryl hydrocarbon receptor)
- ABCC4 (ATP binding cassette subfamily C member 4 (PEL blood group))
- AR (androgen receptor)
- SELL (selectin L)
- PARK7 (Parkinsonism associated deglycase)
- BAX (BCL2 associated X, apoptosis regulator)
- ESR1 (estrogen receptor 1)
